Gene set: Multicystic renal dysplasia bilateral
Species: Homo sapiens
Database: Enrichr library Rare Diseases GeneRIF ARCHS4 Predictions
Set type: genes associated with a disease
Resource: https://www.ncbi.nlm.nih.gov/gene/about-generif

Genes (200):
CDKL1, LRP5, AKAP1, UNC5B, SPANXD, SLC5A9, PPFIBP2, MCHR1, SLC6A2, CAMSAP3, PRODH2, TNNT3, CLCNKA, SOAT2, TMPRSS4, HOXD8, RELN, VWA1, PROC, GAL3ST1, PAQR7, AQP2, DCDC2, CALB1, SMLR1,
FGFR2, ISM2, MYH3, PKHD1, FER1L4, AC009336.19, TRABD2B, IGFBP1, DEFB1, SLC17A3, ARIH1, WDR72, PADI3, CHRNA3, UPK1A, TCEA3, TBX2, HOXB8, MYOM3, ZNF66, CFI, HOXD9, FAM163A, NOTUM, NR0B2,
GPT2, RNF128, PLXNB1, SLC34A1, TRPC3, PTPRM, FXYD4, AHSG, PLEKHA6, SERPINA5, CCDC198, CARD10, LGI4, ANXA4, IGF2, BCAM, CRABP2, CYP2W1, LY6D, EGF, HTATSF1P1, CRTAC1, EPO, COXFA4L2, KANK1,
IGKV1D-37, KCNJ1, GOLT1A, MIA2, BPIFB2, TMEM72, APOB, GPC3, HPN, TINAG, FREM1, UPK2, SERPINA1, TF, CALML6, ITPR1, TAC4, KLHL41, DUSP9, HNF4A, NPC1L1, PCP4, ARSL, RGL3, TSPAN9,
DOK4, MST1L, PPARGC1A, SLC17A1, TBX3, UMOD, CDH16, MYRF, ASGR2, FAM222A, SLC22A31, CACNG2, RP11-65N13.6, AFP, BTBD16, AMBP, CMIP, AC005077.14, C4A, PIGZ, COL27A1, SERPINF2, MYH8, SNCG, PPARA,
SLC3A1, EVPL, NRK, ALDH4A1, ARHGAP5, MST1, APOM, CLDN1, GRID2, PVALB, CYP26B1, APOA2, PHOX2A, RP11-766F14.2, P4HA2, HNF1A, PCP2, HAND2, FGFR4, PDGFA, GNG13, ASGR1, GPR35, CHDH, KIAA1217,
MST1P2, RAB17, CLCN5, CA8, NPHS2, ROBO3, SLC22A2, C2orf72, SERPIND1, DQX1, PCNX2, SLC12A1, PLA2G2F, SEZ6L2, ERBB3, ATP1B4, SLC13A5, ARHGEF10L, UGT1A6, EPS8L2, ABCC6, PEG3, C3, CDK18, F2,
CNTN3, KCNJ16, COL6A6, RGS5, SLIT3, DBH, A2M, PPP1R3C, ITIH2, GLTPD2, CYS1, ATP1B1, LPIN3, PRKCG, PLA2G4F, FOXQ1, CA9, RP11-507K12.1, ALDOC, FBXO17, AGT, NAT8, SEMA4G, WWC1, AGFG2
